Organism: Rattus norvegicus
Source: Alliance of Genome Resources disease annotations
Evidence codes: IEA electronic annotation

Associated genes (4):
- S100b (S100 calcium binding protein B): marker via orthology, IEA based on S100B (Hsa)
- Ldlr (low density lipoprotein receptor): implicated via orthology, IEA based on LDLR (Hsa)
- Tnf (tumor necrosis factor): implicated via orthology, IEA based on TNF (Hsa)
- Eno2 (enolase 2): marker via orthology, IEA based on ENO2 (Hsa)

Disease: migraine without aura
A migraine that is characterized by migraine headaches that are not accompanied by an aura.
Identifier: DOID:12783
Synonyms: Common Migraine; Common Migraines; MGOA
Parent terms: is a migraine
